GZF1 (GDNF inducible zinc finger protein 1)
Homo sapiens, ChEA3 tissue library, adipose

Content: genes co-expressed with the factor in samples of this tissue

Co-expressed genes (300):
SMIM13, FAF2, SMG8, MAPK6, ALG2, DDX31, IARS1, DCAF13, TP53RK, PPAT, SRPRB, DPY19L1, ZNF229, DNAAF2, DDX20, SFXN1, TRIM37, SRXN1, COPB1, UTP18, CTH, KBTBD6, TBL2, METAP1, CARNMT1,
MTFR1, ABCE1, MINPP1, POLR3D, PIGN, TARS1, POLR3B, GTPBP4, NIPA2, AEN, NANP, INTS13, PAFAH1B2, SPTY2D1, DHX32, IBTK, ATG16L1, SEC23A, KDM1A, HSPA13, RARS1, MKRN2, MAGT1, ZUP1, CCT2,
NIP7, ZNF749, ZW10, THG1L, GCC1, G3BP2, HARBI1, TXNDC5, SLC16A1, TMEM39A, SESN2, TDG, KDM5B, ENC1, ANKRD13C, NUDT4B, NUDT4P2, TTI1, HEATR6, C5orf22, KLHL18, MORF4L2, POPDC3, FAS, GTPBP8,
OGFOD1, PANX1, ALDH18A1, FSBP, LARS2, SPRTN, FASTKD5, LRRC8D, SLC31A1, ABCF2, CCDC134, IPO7, RAP1GDS1, CAND1, CLDN12, MINAR1, NSF, CCT3, AP4E1, TRIM32, TRAF4, IPPK, ZNF132, SPATA31H1, SELENOI,
PCDHGB4, CCDC138, ZKSCAN5, COPB2, TNFRSF10B, AREL1, ELK1, ZNF286A, POLR1B, MARS2, VANGL1, TMX2P1, CLP1, TXLNA, GTF3C4, SNPH, RP11-598P20.3, TSR1, SNX25, YME1L1, SNRNP40, RUVBL1, FANCB, SLC3A2, DIABLO,
PHTF1, P4HA1, PDCD11, TASOR2, SLC39A9, MRPS30, TMEM117, GXYLT2, XRN2, GSR, HOMER1, SPOCK1, BZW1P2, ZNF239, URB2, FBXO45, YARS2, RPP40, TNPO3, EPRS1, PDIA6, EIF2S1, ZNF497, URB1, FEZ1,
POLR2B, CAPRIN1, PCDHGA1, PRMT3, POLH, CCDC43, SLC1A1, ENTPD7, RAN, MED20, YIPF5, ZNF35, SLC25A15, XXYLT1, SHMT2, RBM12, ASCC3, SSR3, NUDT11, TMEFF1, DEPDC7, UCK2, NUFIP1, PLPP4, SSR1,
KIAA1586, SEC23B, YRDC, USP46, TIPRL, PARS2, AASDH, PRORP, ZNF45, TPST1, XPO5, GTF2H3, SARS1, ALG1, RPS19, NOC3L, USP38, MSANTD4, NCR3LG1, TNPO1, PRMT6, COA7, TWNK, CBX8, ZNF425,
TIGAR, PRPSAP2, FBXO10, G3BP1, TBCC, YARS1, FOCAD, TMEM185B, RLIM, PVR, ZBTB5, RPN1, MCTS2, ULBP3, MIB1, DZIP1, DDB1, GOSR2, MFAP3, TMED7, ARSB, TMED10, TMTC3, NF2, USP35,
SNAP47, PDSS1, USP32, SHLD3, CISD1, DHX8, PHF23, MAK16, GTF2E1, TFB1M, EXT2, B3GNT9, VAX2, UBFD1, NIPSNAP1, TMEM184C, LMAN1, DPCD, ADAMTS12, NUP35, ZBED4, AFG3L2, PRDX4, UBASH3B, WASF1,
LRRC59, RPL32P29, COQ2, COPG1, DYNC1LI1, NCS1, NSFP1, SEC61A1, HIF1A, ZNF79, ZNF697, AARS2, PCDHGB5, ELOVL4, SLC35B2, C8orf88, RPN2, STT3A, POP1, DYRK3, SLC35B4, PTDSS1, ADAM17, EXOC8, TBC1D19,
TOMM34, FASTKD2, CDKN1A, TBPL1, HSPA8P4, HMGB3, KTI12, ZNF565, RPUSD2, AFAP1, ATRN, FKBP14, STT3B, SLC9A6, EFR3A, MTHFD2, SLC38A2, UBE3C, LRRC42, CNTF, DOLK, CYP51A1, PYCR1, CHD1L, CCT6A
